Disease: hypervalinemia and hyperleucine-isoleucinemia
Species: Mus musculus
Database: Alliance of Genome Resources disease annotations
Description: An amino acid metabolic characterized by highly elevated plasma valine and leucine concentrations that has material basis in compound heterozygous mutation in the BCAT2 gene on chromosome 19q13.
Identifier: DOID:0060950
Synonyms: BCAT2-RELATED CONDITION; branched-chain aminotransferase 2 deficiency; BRANCHED-CHAIN AMINOTRANSFERASE DEFICIENCY; HVLI
Parent terms: is a autosomal recessive disease; is a Valinemia
Evidence codes: IEA electronic annotation

Associated genes (1):
- Bcat2 (branched chain aminotransferase 2, mitochondrial): implicated via orthology, IEA based on BCAT2 (Hsa)
